Organism: Homo sapiens
Source: Harmonizome dataset GWASdb SNP-Disease Associations
Set type: disease
Association: gene-disease associations by manual GWAS curation
Measurement: genetic association by data aggregation from genome-wide association and other genetic association studies

Genes (14):
F5 MYH7B F7 OR9G1 MDGA2 MEAF6 NEGR1 PROCR PDGFC MYH15 ATG4C PCGF3 CD82 DPYD

Gene list: vascular hemostatic disease
Link: http://jjwanglab.org/gwasdb/gwasdb2/gwasdb2/go_trait/DOID:484
